GS1-122H1.2
Homo sapiens, miEAA, NPInter mature

microRNAs (3):
- hsa-miR-4644
- hsa-miR-185-3p
- hsa-miR-4306
